Factor: TFAP2A (transcription factor AP-2 alpha)
Organism: Homo sapiens
Source: GTRD 20.06 (part 7 of 7)
Method: at least one ChIP-seq meta-cluster of the factor in the promoter, -1000 to +100 bp from the transcription start site

Bound genes, continued:
SNAP91, SNAPC2, SNAPC3, SNAPC4, SNAPC5, SNAPIN, SNCA, SNCA-AS1, SNCAIP, SNCAIP-AS3, SNCB, SND1, SNED1, SNF8, SNHG1, SNHG10, SNHG11, SNHG12, SNHG15, SNHG17, SNHG18, SNHG20, SNHG21, SNHG25, SNHG26,
SNHG28, SNHG29, SNHG3, SNHG31, SNHG33, SNHG4, SNHG5, SNHG7, SNHG8, SNN, SNORA13, SNORA14B, SNORA16A, SNORA17A, SNORA17B, SNORA21, SNORA24, SNORA24B, SNORA30B, SNORA38, SNORA3A, SNORA44, SNORA48, SNORA50C, SNORA57,
SNORA61, SNORA63B, SNORA71A, SNORA71D, SNORA73, SNORA73A, SNORA78, SNORA7A, SNORA81, SNORC, SNORD104, SNORD118, SNORD12C, SNORD13, SNORD14E, SNORD2, SNORD22, SNORD24, SNORD25, SNORD26, SNORD27, SNORD35B, SNORD3J, SNORD42B, SNORD43,
SNORD49A, SNORD50B, SNORD54, SNORD55, SNORD56B, SNORD58A, SNORD58B, SNORD59A, SNORD93, SNORD95, SNPH, SNRK, SNRNP200, SNRNP25, SNRNP35, SNRNP40, SNRNP70, SNRPA, SNRPA1, SNRPA1-DT, SNRPB, SNRPB2, SNRPC, SNRPD1, SNRPD2,
SNRPE, SNRPF, SNRPF-DT, SNRPN, SNTA1, SNTB1, SNTB2, SNTG1, SNTG2, SNTG2-AS1, SNUPN, SNURF, SNW1, SNX1, SNX10, SNX11, SNX12, SNX13, SNX14, SNX15, SNX16, SNX17, SNX19, SNX2, SNX21,
SNX22, SNX24, SNX25, SNX25P1, SNX27, SNX3, SNX30-DT, SNX31, SNX32, SNX33, SNX4, SNX5, SNX6, SNX7, SNX8, SNX9, SOAT1, SOBP, SOCS1, SOCS2, SOCS2-AS1, SOCS3, SOCS3-DT, SOCS4, SOCS5,
SOCS6, SOCS7, SOD2, SON, SORBS1, SORBS2, SORBS2-AS1, SORBS3, SORCS1, SORCS3-AS1, SORL1, SORL1-AS1, SORT1, SOS1, SOS2, SOWAHB, SOWAHC, SOX1, SOX10, SOX11, SOX12, SOX13, SOX15, SOX18, SOX2,
SOX2-OT, SOX21, SOX5, SOX6, SOX8, SOX9-AS1, SP1, SP110, SP140, SP2, SP3, SP4, SP5, SP6, SP7, SPA17, SPACA3, SPACA5, SPACA6, SPACA6-AS1, SPACA7BP, SPACA9, SPAG1, SPAG16, SPAG17,
SPAG4, SPAG5, SPAG7, SPAG8, SPAG9, SPARC, SPARCL1, SPART, SPATA1, SPATA12, SPATA13, SPATA17, SPATA18, SPATA2, SPATA20, SPATA22, SPATA24, SPATA2L, SPATA31E1, SPATA31G1, SPATA32, SPATA33, SPATA4, SPATA41, SPATA6,
SPATA7, SPATA8, SPATA8-AS1, SPATC1, SPATS2, SPATS2L, SPC24, SPC25, SPCS1, SPCS2, SPCS3-AS1, SPDL1, SPDYA, SPDYC, SPECC1, SPECC1-DT, SPECC1L, SPECC1L-ADORA2A, SPEF2, SPEG, SPEM1, SPEN, SPESP1, SPG11, SPG21,
SPHK1, SPHK2, SPIB, SPICE1, SPIDR, SPIN1, SPIN2A, SPIN3, SPINDOC, SPINK4, SPINT1, SPINT1-AS1, SPINT2, SPIRE1, SPIRE2, SPMAP2L, SPMIP10, SPMIP4, SPMIP5, SPMIP8, SPN, SPNS1, SPNS2, SPO11, SPOCD1,
SPOCK1, SPOCK2, SPON1, SPON2, SPOP, SPOPL, SPOUT1, SPPL2A, SPPL2B, SPPL3, SPR, SPRED1, SPRED2, SPRED3, SPRING1, SPRR1B, SPRTN, SPRY1, SPRY2, SPRY4, SPRYD3, SPRYD4, SPRYD7, SPSB1, SPSB3,
SPSB4, SPTAN1, SPTB, SPTBN1, SPTBN2, SPTBN4, SPTLC1P1, SPTSSA, SPTSSB, SPTY2D1, SPX, SQLE, SQLE-DT, SQOR, SQSTM1, SRA1, SRBD1, SRC, SRCAP, SRCAP-AS1, SRCIN1, SRD5A1, SRD5A3-AS1, SREBF1, SREBF2,
SREK1, SREK1IP1, SRF, SRGAP1, SRGAP2, SRGAP3, SRI, SRM, SRMS, SRP14, SRP14-DT, SRP54, SRP68, SRP68P1, SRP72, SRP9, SRPK1, SRPK2, SRPK3, SRPRA, SRPRB, SRPX, SRPX2, SRRD, SRRM1,
SRRM2, SRRM2-AS1, SRRM3, SRRM4, SRRM5, SRRT, SRSF1, SRSF10, SRSF11, SRSF12, SRSF2, SRSF3, SRSF4, SRSF5, SRSF7, SRSF9, SS18L1, SS18L2, SSB, SSBP1, SSBP2, SSBP3, SSBP4, SSC4D, SSC5D,
SSH1, SSH2, SSH3, SSNA1, SSPN, SSPN-AS1, SSPOP, SSR1, SSR2, SSR3, SSR4, SSR4P1, SSTR2, SSTR3, SSTR5, SSTR5-AS1, SSU72, SSU72-AS1, SSUH2, SSX2IP, ST13, ST18, ST20, ST20-MTHFS, ST3GAL1,
ST3GAL2, ST3GAL3, ST3GAL4, ST3GAL5, ST6GAL1, ST6GAL2, ST6GALNAC1, ST6GALNAC2, ST6GALNAC3, ST6GALNAC4, ST6GALNAC6, ST7-AS1, ST7-AS2, ST7-OT4, ST7L, ST8SIA1, ST8SIA2, ST8SIA4, ST8SIA5, ST8SIA5-DT, ST8SIA6, ST8SIA6-AS1, STAB1, STAB2, STAC,
STAC2, STAG1, STAG1-DT, STAG2, STAG3, STAG3L3, STAG3L4, STAG3L5P, STAM, STAM-DT, STAM2, STAMBPL1, STAP2, STARD10, STARD13, STARD3, STARD3NL, STARD4, STARD5, STARD6, STARD7, STARD8, STARD9, STAT1, STAT2,
STAT3, STAT4-AS1, STAT5A, STAT5B, STAT6, STAU1, STAU2, STAU2-AS1, STC1, STC2, STEAP1, STEAP2, STEAP2-AS1, STEAP3, STEEP1, STIL, STIM1, STIM2, STIM2-AS1, STIP1, STK10, STK11, STK11IP, STK16, STK17A,
STK17B, STK24, STK25, STK26, STK3, STK32A, STK32B, STK32C, STK33, STK35, STK36, STK38L, STK4, STK4-DT, STK40, STKLD1, STMN1, STMN3, STMN4, STMP1, STN1, STOM, STOML1, STOML2, STON1,
STON1-GTF2A1L, STON2, STOX1, STOX2, STPG1, STPG2-AS1, STPG3, STPG3-AS1, STRA6, STRADA, STRADB, STRAP, STRBP, STRIP2, STRN4, STS, STT3A, STT3A-AS1, STT3B, STUB1, STUB1-DT, STUM, STX10, STX11, STX12,
STX16, STX16-NPEPL1, STX17, STX18, STX18-AS1, STX1A, STX1B, STX2, STX3, STX4, STX5, STX5-DT, STX6, STX7, STX8, STXBP1, STXBP2, STXBP3, STXBP5, STXBP5-AS1, STXBP5L, STXBP6, STYX, STYXL1, STYXL2,
SUB1, SUCLA2, SUCLA2-AS1, SUCLG1, SUCLG2, SUCLG2-DT, SUCO, SUDS3, SUFU, SUGCT-AS1, SUGP1, SUGP2, SUGT1, SUGT1-DT, SUGT1P1, SUGT1P3, SUGT1P4-STRA6LP, SUGT1P4-STRA6LP-CCDC180, SULF1, SULF2, SULT1A2, SULT1C2, SULT1D1P, SULT6B1, SUMF2,
SUMO1, SUMO2P15, SUMO3, SUN1, SUN2, SUN3, SUPT16H, SUPT20H, SUPT3H, SUPT4H1, SUPT5H, SUPT6H, SUPT7L, SURF1, SURF2, SURF4, SURF6, SUSD1, SUSD2, SUSD3, SUSD4, SUSD6, SUV39H1, SUV39H2, SVBP,
SVIL, SVIP, SVOP, SVOPL, SWI5, SWT1, SYAP1, SYBU, SYCE2, SYCE3, SYCP2, SYCP2L, SYDE1, SYDE2, SYF2, SYMPK, SYN1, SYN2, SYN3, SYNC, SYNCRIP, SYNDIG1, SYNDIG1L, SYNE1, SYNE1-AS1,
SYNE2, SYNE3, SYNE3-AS1, SYNE4, SYNGAP1, SYNGR1, SYNGR2, SYNGR3, SYNGR4, SYNJ1, SYNJ2, SYNJ2BP, SYNJ2BP-COX16, SYNM, SYNPO, SYNPO2, SYNPR, SYNRG, SYP, SYPL1, SYS1, SYS1-DBNDD2, SYT1, SYT11, SYT12,
SYT13, SYT14, SYT16, SYT17, SYT2, SYT5, SYT6, SYT7, SYT8, SYT9, SYTL1, SYTL2, SYTL3, SYTL4, SYVN1, SZRD1, SZT2, TAB1, TAB2, TAB3, TAC1, TACC1, TACC2, TACC3, TACO1,
TACR1, TACR1-AS1, TACR3, TADA1, TADA2A, TADA2B, TADA3, TAF10, TAF11, TAF12, TAF13, TAF15, TAF1A, TAF1A-AS1, TAF1B, TAF1C, TAF1D, TAF2, TAF3, TAF4, TAF4B, TAF5, TAF5L, TAF6L, TAF7,
TAF8, TAF9, TAF9B, TAFA2, TAFA4, TAFA5, TAFAZZIN, TAGLN, TAGLN2, TAGLN3, TAL2, TALDO1, TAMALIN, TAMM41, TANC1, TANGO2, TANK, TAOK1, TAOK2, TAOK3, TAP1, TAPBPL, TAPT1, TAPT1-AS1, TARBP2,
TARDBPP2, TARID, TARS1, TARS2, TARS3, TAS1R1, TAS1R3, TASOR, TASOR2, TASP1, TAT, TAT-AS1, TATDN1, TATDN2, TATDN3, TAX1BP1, TAX1BP1-AS1, TAX1BP3, TBC1D1, TBC1D10A, TBC1D10B, TBC1D13, TBC1D14, TBC1D15, TBC1D16,
TBC1D17, TBC1D19, TBC1D2, TBC1D22A, TBC1D23, TBC1D24, TBC1D25, TBC1D2B, TBC1D30, TBC1D31, TBC1D32, TBC1D3P1-DHX40P1, TBC1D3P7, TBC1D4, TBC1D5, TBC1D8, TBC1D8-AS1, TBC1D8B, TBC1D9, TBC1D9B, TBCA, TBCB, TBCC, TBCCD1, TBCD,
TBK1, TBKBP1, TBL1X, TBL1XR1, TBL2, TBL3, TBP, TBPL1, TBPL2, TBX1, TBX10, TBX15, TBX2, TBX20, TBX21, TBX22, TBX3, TBX4, TBX5, TBX6, TBXA2R, TBXAS1, TC2N, TCAF1, TCAIM,
TCEA1, TCEA2, TCEA3, TCERG1, TCERG1L, TCF12, TCF15, TCF24, TCF25, TCF3, TCF4, TCF7, TCF7L1, TCF7L2, TCFL5, TCHHL1, TCHP, TCIRG1, TCL1A, TCP1, TCP11L1, TCP11L2, TCTA, TCTN1, TCTN2,
TCTN3, TDG, TDP1, TDP2, TDRD10, TDRD12, TDRD5, TDRD7, TDRD9, TDRKH, TDRKH-AS1, TDRP, TEAD1, TEAD2, TEAD3, TEAD4, TEC, TECPR1, TECPR2, TECR, TECTB, TEDC1, TEDC2, TEDC2-AS1, TEF,
TEFM, TEKT1, TEKT2, TEKT3, TEKT4, TEKTIP1, TELO2, TEN1, TEN1-CDK3, TENM3, TENM4, TENM4-AS1, TENT2, TENT4A, TENT4B, TENT5A, TENT5B, TENT5C, TENT5C-DT, TEP1, TEPSIN, TERF1, TERF2, TERT, TES,
TESC, TESK1, TESK2, TESMIN, TET1, TET2, TET3, TEX10, TEX14, TEX14BP, TEX2, TEX22, TEX26, TEX26-AS1, TEX26-AS2, TEX261, TEX264, TEX29, TEX30, TEX36-AS1, TEX38, TEX41, TEX44, TEX48, TEX53,
TEX55, TEX9, TFAM, TFAP2A, TFAP2C, TFAP2E-AS1, TFAP4, TFB2M, TFCP2, TFDP1, TFDP2, TFE3, TFEB, TFF1, TFF3, TFG, TFIP11, TFIP11-DT, TFPI, TFPI2, TFPT, TFR2, TFRC, TG, TGDS,
TGFA, TGFB1, TGFB1I1, TGFB2, TGFB3, TGFBI, TGFBR1, TGFBR2, TGFBR3L, TGFBRAP1, TGIF1, TGIF2, TGIF2-RAB5IF, TGILR, TGM1, TGM2, TGM4, TGOLN2, TGS1, TH, TH2LCRR, THADA, THAP1, THAP11, THAP12,
THAP2, THAP3, THAP4, THAP5, THAP6, THAP7, THAP7-AS1, THAP8, THAP9-AS1, THBS1, THBS2, THBS3, THBS3-AS1, THBS4, THBS4-AS1, THEM4, THEM6, THG1L, THNSL1, THOC1, THOC5, THOC6, THOC7, THOP1, THRAP3,
THRB, THSD1, THSD4, THSD7A, THSD7B, THTPA, THUMPD1, THUMPD2, THUMPD3, THUMPD3-AS1, THY1, THYN1, TIA1, TIAL1, TIAM1, TIAM1-AS1, TIAM2, TICAM1, TICAM2, TICRR, TIFA, TIFAB, TIGD1, TIGD2, TIGD3,
TIGD5, TIGD6, TIGD7, TILRLS, TIMCC, TIMELESS, TIMM10B, TIMM13, TIMM17B, TIMM21, TIMM22, TIMM29, TIMM44, TIMM50, TIMM8B, TIMM9, TIMMDC1, TIMP1, TIMP2, TIMP3, TINAGL1, TINCR, TINF2, TIPARP, TIPE1,
TIPE3, TIPIN, TIPRL, TIRAP, TIRAP-AS1, TJAP1, TJP1, TJP2, TJP3, TK1, TK2, TKFC, TKT, TLCD1, TLCD2, TLCD3A, TLCD3B, TLCD4, TLCD4-RWDD3, TLCD5, TLDC2, TLE1, TLE1-DT, TLE2, TLE3,
TLE4, TLE5, TLE6, TLK1, TLK2, TLL1, TLL2, TLN1, TLN2, TLN2-AS2, TLNRD1, TLR9, TLX1, TLX2, TM2D1, TM2D2, TM2D3, TM4SF1, TM4SF1-AS1, TM4SF19-AS1, TM4SF4, TM6SF1, TM7SF2, TM7SF3, TM9SF1,
TM9SF2, TM9SF3, TMA16, TMA7, TMA7B, TMBIM1, TMBIM4, TMBIM6, TMC1, TMC2, TMC4, TMC5, TMC5-AS1, TMC6, TMC7, TMC8, TMCC1, TMCC1-DT, TMCC2, TMCC3, TMCO1, TMCO4, TMCO6, TMED1, TMED10,
TMED2, TMED3, TMED4, TMED5, TMED7, TMED7-TICAM2, TMED8, TMED9, TMEFF1, TMEFF2, TMEM101, TMEM102, TMEM105, TMEM106A, TMEM106B, TMEM107, TMEM108, TMEM109, TMEM11, TMEM114, TMEM115, TMEM116, TMEM117, TMEM119, TMEM120A,
TMEM120B, TMEM121, TMEM121B, TMEM123, TMEM123-DT, TMEM126A, TMEM126B, TMEM127, TMEM128, TMEM129, TMEM130, TMEM131, TMEM131L, TMEM132A, TMEM132B, TMEM132C, TMEM132E, TMEM132E-DT, TMEM134, TMEM135, TMEM138, TMEM139, TMEM141, TMEM143, TMEM145,
TMEM147-AS1, TMEM14A, TMEM14B, TMEM14B-DT, TMEM14C, TMEM150A, TMEM150C, TMEM151B, TMEM154, TMEM158, TMEM160, TMEM161A, TMEM161B, TMEM161B-DT, TMEM163, TMEM164, TMEM165, TMEM167A, TMEM167B, TMEM167B-DT, TMEM168, TMEM169, TMEM17, TMEM170A, TMEM170B,
TMEM175, TMEM176A, TMEM177, TMEM178A, TMEM179, TMEM179B, TMEM18, TMEM18-DT, TMEM181, TMEM182, TMEM183A, TMEM184A, TMEM184B, TMEM184C, TMEM185A, TMEM185B, TMEM186, TMEM187, TMEM190, TMEM191A, TMEM191B, TMEM198, TMEM198B, TMEM200A, TMEM200B,
TMEM201, TMEM205, TMEM208, TMEM209, TMEM210, TMEM216, TMEM217, TMEM218, TMEM219, TMEM220, TMEM220-AS1, TMEM221, TMEM222, TMEM223, TMEM225B, TMEM229A, TMEM230, TMEM231, TMEM232, TMEM234, TMEM237, TMEM238L, TMEM240, TMEM242, TMEM243,
TMEM245, TMEM248, TMEM25, TMEM250, TMEM254, TMEM255B, TMEM256, TMEM258, TMEM259, TMEM26, TMEM263, TMEM263-DT, TMEM266, TMEM267, TMEM268, TMEM270, TMEM271, TMEM272, TMEM273, TMEM30A-DT, TMEM33, TMEM35B, TMEM37, TMEM38A, TMEM38B,
TMEM39A, TMEM39B, TMEM40, TMEM41A, TMEM41B, TMEM42, TMEM43, TMEM44, TMEM45A, TMEM45B, TMEM47, TMEM50B, TMEM51, TMEM51-AS1, TMEM52, TMEM52B, TMEM53, TMEM54, TMEM59L, TMEM60, TMEM61, TMEM62, TMEM63A, TMEM63B, TMEM64,
TMEM65, TMEM67, TMEM68, TMEM69, TMEM71, TMEM72, TMEM72-AS1, TMEM74B, TMEM79, TMEM80, TMEM82, TMEM86A, TMEM87A, TMEM87B, TMEM88, TMEM8B, TMEM9, TMEM91, TMEM92, TMEM94, TMEM97, TMEM98, TMEM9B, TMIGD3, TMLHE,
TMOD2, TMPO, TMPO-AS1, TMPOP2, TMPPE, TMPRSS11F, TMPRSS12, TMPRSS13, TMPRSS3, TMPRSS4, TMPRSS5, TMPRSS6, TMSB10, TMSB15B, TMSB4X, TMSB4XP4, TMT1A, TMTC1, TMTC2, TMTC3, TMTC4, TMUB1, TMUB2, TMX1, TMX2,
TMX2-CTNND1, TMX3, TMX4, TNC, TNFAIP1, TNFAIP2, TNFAIP3, TNFAIP8, TNFRSF10A-DT, TNFRSF10B, TNFRSF10B-AS1, TNFRSF10C, TNFRSF10D, TNFRSF11B, TNFRSF12A, TNFRSF13C, TNFRSF14, TNFRSF18, TNFRSF19, TNFRSF1A, TNFRSF21, TNFRSF25, TNFRSF9, TNFSF13, TNFSF13B,
TNFSF9, TNIK, TNIP1, TNIP2, TNK1, TNK2, TNKS, TNKS2-DT, TNNC2, TNNI2, TNNI3, TNNT1, TNNT2, TNNT3, TNPO1, TNPO2, TNPO3, TNRC18, TNRC6A, TNRC6C-AS1, TNS1, TNS1-AS1, TNS2, TNS2-AS1, TNS3,
TNS4, TNXB, TOB1, TOB1-AS1, TOB2, TOE1, TOGARAM1, TOGARAM2, TOLLIP, TOLLIP-DT, TOM1L1, TOM1L2, TOMM20, TOMM20L, TOMM22, TOMM34, TOMM40, TOMM40L, TOMM5, TOMM6, TOMM6P1, TOMM7, TOMM70, TONSL, TOP1,
TOP1MT, TOP2A, TOP2B, TOP3A, TOP3B, TOP6BL, TOPORS, TOR1A, TOR1AIP1, TOR1B, TOR2A, TOR3A, TOR4A, TOX, TOX-DT, TOX2, TOX3, TOX4, TP53, TP53BP1, TP53BP2, TP53I11, TP53I13, TP53I3, TP53INP1,
TP53INP2, TP53RK, TP53TG1, TP53TG5, TP73, TP73-AS2, TPBGL, TPCN2, TPD52, TPD52L1, TPD52L2, TPGS1, TPGS2, TPH2, TPI1, TPI1P2, TPK1, TPM1, TPM2, TPM3, TPM3P9, TPM4, TPMT, TPP1, TPP2,
TPPP, TPPP3, TPR, TPRA1, TPRG1, TPRG1L, TPRKBP2, TPRN, TPRX1, TPRXL, TPSD1, TPSG1, TPSP1, TPSP2, TPST1, TPST2, TPT1, TPX2, TRA2A, TRA2B, TRABD, TRABD-AS1, TRABD2B, TRADD, TRAF1,
TRAF2, TRAF3, TRAF3IP2, TRAF3IP2-AS1, TRAF3IP3, TRAF4, TRAF6, TRAF7, TRAIP, TRAJ25, TRAJ26, TRAJ27, TRAJ3, TRAJ32, TRAJ35, TRAJ49, TRAJ7, TRAK1, TRAK2, TRAM1, TRAM2, TRAM2-AS1, TRAP1, TRAPPC1, TRAPPC10,
TRAPPC11, TRAPPC12, TRAPPC14, TRAPPC2, TRAPPC2B, TRAPPC2L, TRAPPC3, TRAPPC3L, TRAPPC4, TRAPPC5, TRAPPC9, TRAV38-1, TRBV12-2, TRBV27, TRBV30, TRBV5-1, TRBV6-7, TRBV8-1, TRCG1P, TRCR1, TRDMT1, TREML1, TRERF1, TREX1, TREX2,
TRG-AS1, TRGV1, TRGV2, TRGV7, TRGV9, TRHDE, TRIAP1, TRIB1, TRIB2, TRIB3, TRIL, TRIM11, TRIM13, TRIM14, TRIM15, TRIM17, TRIM2, TRIM23, TRIM24, TRIM25, TRIM26, TRIM27, TRIM28, TRIM29, TRIM3,
TRIM31, TRIM32, TRIM33, TRIM35, TRIM36, TRIM37, TRIM39, TRIM4, TRIM40, TRIM41, TRIM44, TRIM45, TRIM46, TRIM47, TRIM52, TRIM55, TRIM56, TRIM59, TRIM59-IFT80, TRIM6, TRIM6-TRIM34, TRIM61, TRIM62, TRIM65, TRIM67,
TRIM68, TRIM71, TRIM8, TRIM9, TRIML2, TRIO, TRIOBP, TRIP10, TRIP11, TRIP12, TRIP13, TRIP4, TRIP6, TRIQK, TRIR, TRIT1, TRMT1, TRMT10A, TRMT10C, TRMT11, TRMT112, TRMT13, TRMT1L, TRMT2A, TRMT44,
TRMT5, TRMT6, TRMT61B, TRMT9B, TRMU, TRNAU1AP, TRNP1, TRNT1, TROAP, TRPC1, TRPC2, TRPC3, TRPC4, TRPC4AP, TRPC5, TRPC6, TRPC6P1, TRPC6P9, TRPC7, TRPM1, TRPM2, TRPM3, TRPM4, TRPM5, TRPM6,
TRPM7, TRPM8, TRPS1, TRPT1, TRPV2, TRPV3, TRPV4, TRPV6, TRUB2, TSACC, TSC1, TSC2, TSC22D1, TSC22D1-AS1, TSC22D2, TSC22D3, TSC22D4, TSEN15, TSEN2, TSEN34, TSEN54, TSFM, TSG101, TSGA10, TSHR,
TSHZ2, TSHZ3, TSKU, TSKU-AS1, TSLIG1, TSLIG2, TSLIG3B, TSLIG3C, TSLP, TSN, TSNARE1, TSNAX, TSNAX-DISC1, TSNAX-DT, TSNAXIP1, TSPAN1, TSPAN10, TSPAN12, TSPAN13, TSPAN14, TSPAN15, TSPAN17, TSPAN18, TSPAN2, TSPAN3,
TSPAN31, TSPAN32, TSPAN33, TSPAN4, TSPAN5, TSPAN6, TSPAN8, TSPAN9, TSPEAR-AS1, TSPO, TSPOAP1, TSPOAP1-AS1, TSPY26P, TSPYL1, TSPYL2, TSPYL5, TSR1, TSR2, TSR3, TSSC4, TSSK3, TSSK6, TST, TSTD1, TSTD2,
TSTD3, TTBK1, TTBK2, TTC1, TTC12, TTC12-DT, TTC13, TTC16, TTC19, TTC21A, TTC21B, TTC22, TTC23, TTC23L, TTC23L-AS1, TTC28, TTC28-AS1, TTC3, TTC31, TTC32, TTC36, TTC36-AS1, TTC39A, TTC39A-AS1, TTC39B,
TTC39C, TTC39C-AS1, TTC4, TTC5, TTC6, TTC7A, TTC7B, TTC7B-AS1, TTC8, TTC9-DT, TTC9C, TTF1, TTF2, TTI1, TTI2, TTK, TTL, TTLL1, TTLL10, TTLL12, TTLL13, TTLL3, TTLL4, TTLL5, TTLL6,
TTLL7, TTLL9, TTPA, TTPAL, TTR, TTTY14, TTYH1, TTYH2, TTYH3, TUBA1A, TUBA1B, TUBA1C, TUBA3FP, TUBA4A, TUBA4B, TUBA8, TUBB, TUBB2A, TUBB2B, TUBB3, TUBB4B, TUBB6, TUBB8P1, TUBD1, TUBE1,
TUBG1, TUBG2, TUBGCP2, TUBGCP3, TUBGCP4, TUBGCP6, TUFM, TUFT1, TULP1, TULP3, TUNAR, TUSC1, TUSC3, TUT1, TUT4, TUT7, TVP23A, TVP23B, TWF1, TWF2, TWIST1, TWIST2, TWNK, TWSG1, TWSG1-DT,
TXK, TXLNA, TXLNB, TXLNG, TXLNGY, TXN2, TXNDC11, TXNDC12, TXNDC15, TXNDC16, TXNDC17, TXNDC5, TXNDC9, TXNIP, TXNL1, TXNL4A, TXNRD1, TXNRD2, TXNRD3, TYK2, TYMP, TYMS, TYMSP2, TYRO3, TYROBP,
TYSND1, TYW1, TYW1B, TYW2, TYW3, TYW5, TZMP1, U2AF1L4, U2AF2, U2SURP, U2SURP-AS1, U47924.2, U62317.1, U7, U73169.1, U91328.2, UACA, UAP1, UAP1L1, UBA1, UBA2, UBA3, UBA5, UBA52, UBA6,
UBA6-DT, UBA7, UBAC1, UBAC2, UBAC2-AS1, UBALD1, UBAP1, UBAP2, UBAP2L, UBASH3A, UBASH3B, UBB, UBC, UBE2A, UBE2B, UBE2C, UBE2D1, UBE2D2, UBE2D3, UBE2D4, UBE2E1, UBE2E2, UBE2E2-DT, UBE2E3, UBE2F,
UBE2F-SCLY, UBE2G1, UBE2G2, UBE2H, UBE2I, UBE2I-AS1, UBE2J1, UBE2J2, UBE2K, UBE2L5, UBE2L6, UBE2M, UBE2N, UBE2O, UBE2Q1, UBE2Q2, UBE2Q2P1, UBE2R2, UBE2S, UBE2T, UBE2V1, UBE2V1P4, UBE2V1P7, UBE2V2, UBE2W,
UBE3A, UBE3B, UBE3C, UBE3D, UBE4A, UBE4B, UBFD1, UBIAD1, UBL3, UBL4A, UBL5, UBL7, UBL7-DT, UBLCP1, UBN1, UBOX5, UBP1, UBQLN1, UBQLN1-AS1, UBQLN4, UBR1, UBR2, UBR3, UBR4, UBR5,
UBR7, UBTD1, UBTF, UBXN1, UBXN10, UBXN10-AS1, UBXN11, UBXN2A, UBXN4, UBXN6, UBXN7, UBXN7-AS1, UBXN8, UCA1, UCHL3, UCHL5, UCK1, UCK2, UCKL1, UCN2, UCP2, UCP3, UEVLD, UFC1, UFD1,
UFL1, UFM1, UFSP1, UGCG, UGDH, UGDH-AS1, UGGT2, UGP2, UGT1A6, UGT2B7, UHMK1, UHRF1, UHRF2, UICLM, UIMC1, ULBP3, ULK2, ULK3, ULK4, UMAD1, UMODL1, UMPS, UNC119B, UNC13D, UNC45A,
UNC50, UNC5A, UNC5B, UNC5B-AS1, UNC5C, UNC5D, UNC79, UNC80, UNC93B1, UNG, UNK, UNKL, UNKL-AS1, UPB1, UPF1, UPF2, UPF3A, UPF3B, UPK1A, UPK2, UPK3A, UPK3B, UPP1, UPP2, UPRT,
UQCC2, UQCC3, UQCC4, UQCC5, UQCC6, UQCR10, UQCRB, UQCRB-AS1, UQCRC2, UQCRFS1-DT, UQCRH, UQCRQ, URAHP, URB2, URGCP, URGCP-MRPS24, URI1, URM1, UROC1, UROD, UROS, USB1, USE1, USF1, USF2,
USF3, USH1C, USH1G, USHBP1, USO1, USP1, USP10, USP11, USP12, USP13, USP14, USP15, USP16, USP18, USP19, USP2, USP2-AS1, USP20, USP21, USP22, USP24, USP25, USP27X, USP27X-DT, USP28,
USP3, USP3-AS1, USP30, USP31, USP32, USP33, USP34, USP34-DT, USP35, USP36, USP37, USP38, USP38-DT, USP39, USP4, USP40, USP41P, USP42, USP43, USP44, USP45, USP46, USP46-DT, USP47, USP48,
USP49, USP5, USP51, USP53, USP54, USP6, USP6NL, USP7, USP8, USP9X, USPL1, UST, UTP11, UTP15, UTP18, UTP20, UTP23, UTP3, UTP4, UTP6, UTRN, UTS2B, UTS2R, UVRAG, UVSSA,
UXS1, VAC14, VAMP1, VAMP2, VAMP3, VAMP4, VAMP8, VANGL1, VANGL2, VAPA, VAPB, VARS1, VARS2, VASH1, VASH2, VASN, VASP, VAT1, VAT1L, VAV1, VAV2, VAV3, VAV3-AS1, VAX1, VAX2,
VCAM1, VCAN, VCF1, VCF2, VCL, VCP, VCPIP1, VCPKMT, VDAC1, VDAC2, VDAC3, VDR, VEGFA, VEGFB, VEGFC, VENTX, VEPH1, VESTAR, VEZF1, VEZT, VGLL2, VGLL3, VGLL4, VHL, VILL,
VIM, VIM-AS1, VIP, VIPAS39, VIPR1, VIPR2, VIRMA, VIRMA-DT, VKORC1, VLDLR, VLDLR-AS1, VMA12, VMA21, VMA22, VMAC, VMP1, VNN2, VOPP1, VPREB1, VPS11, VPS13A, VPS13B, VPS13B-DT, VPS13C, VPS13D,
VPS16, VPS18, VPS26A, VPS26B, VPS26BP1, VPS26C, VPS28, VPS29, VPS33B, VPS33B-DT, VPS35, VPS35L, VPS36, VPS37A, VPS37B, VPS37C, VPS37D, VPS39, VPS45, VPS4A, VPS4B, VPS50, VPS51, VPS52, VPS53,
VPS54, VPS72, VPS9D1, VPS9D1-AS1, VRK1, VRK2, VRK3, VRTN, VSIG10, VSIG10L, VSIR, VSNL1, VSTM2A, VSTM2B, VSTM5, VSX1, VSX2, VTA1, VTCN1, VTI1A, VTN, VTRNA1-1, VTRNA1-2, VTRNA1-3, VWA1,
VWA2, VWA3A, VWA3B, VWA5A, VWA5B1, VWA5B2, VWA8, VWA8-AS1, VWC2L, VWCE, VWDE, VWF, VXN, WAC, WARS1, WARS1P1, WARS2, WARS2-AS1, WAS, WASF1, WASF2, WASF3, WASHC2A, WASHC2C, WASHC2FP,
WASHC3, WASHC4, WASHC5, WASL, WASL-DT, WBP1, WBP2, WBP4, WDCP, WDFY1, WDFY2, WDFY3-AS2, WDHD1, WDPCP, WDR1, WDR11, WDR11-DT, WDR12, WDR17, WDR18, WDR19, WDR20, WDR24, WDR25, WDR26,
WDR27, WDR3, WDR31, WDR35, WDR35-DT, WDR36, WDR37, WDR38, WDR4, WDR41, WDR43, WDR44, WDR45, WDR45B, WDR47, WDR48, WDR5, WDR53, WDR54, WDR55, WDR59, WDR6, WDR62, WDR64, WDR7,
WDR70, WDR72, WDR73, WDR74, WDR75, WDR77, WDR81, WDR82, WDR83, WDR86, WDR86-AS1, WDR87, WDR89, WDR90, WDR91, WDR97, WDSUB1, WDTC1, WEE1, WEE2, WEE2-AS1, WFDC2, WFDC3, WFIKKN1, WFS1,
WHR1, WHRN, WIF1, WIPF1, WIPF2, WIPF3, WIPI1, WIPI2, WIZ, WLS, WNK1, WNK2, WNK4, WNT1, WNT10A, WNT10B, WNT11, WNT2, WNT2B, WNT3, WNT4, WNT5A, WNT5A-AS1, WNT5B, WNT6,
WNT7A, WNT7B, WNT9A, WNT9B, WRAP53, WRAP73, WRN, WRNIP1, WSB1, WSB2, WSCD1, WSCD2, WT1, WT1-AS, WTAP, WTIP, WWC1, WWC2, WWC2-AS1, WWC2-AS2, WWC3, WWOX, WWP1, WWP2, WWTR1,
WWTR1-AS1, XBP1, XDH, XIAP, XIST, XK, XKR5, XKR6, XKR7, XKR9, XKRX, XNDC1N, XPA, XPC, XPNPEP1, XPNPEP2, XPNPEP3, XPO1, XPO4, XPO5, XPO6, XPO7, XPOT, XPOTP1, XPR1,
XRCC1, XRCC2, XRCC3, XRCC4, XRCC5, XRCC6, XRCC6P5, XRN1, XRN2, XRRA1, XTBD1, XXYLT1, XXYLT1-AS1, XYLB, XYLT2, YAE1, YAE1-DT, YAF2, YAP1, YAP1-DT, YARS1, YARS2, YBEY, YBX1, YBX2,
YBX3, YES1, YIF1A, YIF1B, YIPF1, YIPF2, YIPF3, YIPF4, YIPF5, YIPF6, YIPF7, YJU2, YJU2B, YKT6, YLPM1, YME1L1, YOD1, YPEL1, YPEL2, YPEL3, YPEL3-DT, YPEL5, YTHDC1, YTHDC2, YTHDF1,
YTHDF2, YTHDF3, YWHAB, YWHAE, YWHAG, YWHAH, YWHAQ, YWHAZ, YY1, YY1AP1, Y_RNA, Z69666.1, Z82202.1, Z82214.1, Z82244.2, Z92544.2, Z93241.1, Z93930.2, Z93930.3, Z94721.1, Z95114.4, Z97205.1, Z97353.2, Z98752.4, Z99572.1,
Z99774.1, ZACN, ZAR1, ZAR1L, ZBBX, ZBED1, ZBED11, ZBED3, ZBED3-AS1, ZBED4, ZBED5, ZBED5-AS1, ZBED6, ZBED8, ZBED8L, ZBP1, ZBTB1, ZBTB10, ZBTB11, ZBTB11-AS1, ZBTB12, ZBTB14, ZBTB16, ZBTB17, ZBTB18,
ZBTB20, ZBTB20-AS1, ZBTB21, ZBTB22, ZBTB24, ZBTB25, ZBTB26, ZBTB34, ZBTB35, ZBTB37, ZBTB38, ZBTB4, ZBTB40, ZBTB41, ZBTB44, ZBTB44-DT, ZBTB45, ZBTB46, ZBTB48, ZBTB5, ZBTB6, ZBTB7A, ZBTB7B, ZBTB7C, ZBTB8A,
ZBTB9, ZC2HC1C, ZC3H10, ZC3H11A, ZC3H12A, ZC3H12C, ZC3H13, ZC3H14, ZC3H15, ZC3H18, ZC3H3, ZC3H4, ZC3H6, ZC3H7A, ZC3H7B, ZC3HAV1, ZC3HAV1L, ZC3HC1, ZC4H2, ZCCHC10, ZCCHC12, ZCCHC17, ZCCHC18, ZCCHC2, ZCCHC24,
ZCCHC3, ZCCHC4, ZCCHC7, ZCCHC8, ZCCHC9, ZCRB1, ZCWPW2, ZDHHC1, ZDHHC11, ZDHHC11B, ZDHHC12, ZDHHC13, ZDHHC14, ZDHHC16, ZDHHC17, ZDHHC18, ZDHHC2, ZDHHC20, ZDHHC21, ZDHHC22, ZDHHC23, ZDHHC24, ZDHHC4, ZDHHC5, ZDHHC6,
ZDHHC7, ZDHHC8, ZDHHC8BP, ZDHHC9, ZEB1, ZEB1-AS1, ZEB2, ZEB2-AS1, ZER1, ZFAND1, ZFAND2A, ZFAND2A-DT, ZFAND2B, ZFAND3, ZFAND3-DT, ZFAND4, ZFAND5, ZFAND6, ZFAS1, ZFAT, ZFC3H1, ZFHX2, ZFHX3, ZFHX3-AS1, ZFHX4,
ZFP1, ZFP14, ZFP2, ZFP28, ZFP28-DT, ZFP30, ZFP36, ZFP36L1, ZFP36L2, ZFP37, ZFP41, ZFP57, ZFP62, ZFP64, ZFP69, ZFP69B, ZFP82, ZFP90, ZFP91, ZFPL1, ZFPM1, ZFPM2, ZFR, ZFTA, ZFTRAF1,
ZFX, ZFX-AS1, ZFYVE1, ZFYVE16, ZFYVE19, ZFYVE21, ZFYVE26, ZFYVE27, ZFYVE28, ZFYVE9, ZG16B, ZGPAT, ZGRF1, ZHX1, ZHX1-C8orf76, ZHX2, ZHX3, ZIC1, ZIC2, ZIC4, ZKSCAN1, ZKSCAN2, ZKSCAN2-DT, ZKSCAN3, ZKSCAN4,
ZKSCAN5, ZKSCAN7, ZKSCAN8, ZMAT1, ZMAT2, ZMAT3, ZMAT4, ZMAT5, ZMIZ1, ZMIZ1-AS1, ZMIZ2, ZMPSTE24, ZMYM1, ZMYM2, ZMYM3, ZMYM4, ZMYM5, ZMYM6, ZMYND10, ZMYND11, ZMYND12, ZMYND15, ZMYND19, ZMYND8, ZNF10,
ZNF100, ZNF101, ZNF106, ZNF107, ZNF114, ZNF12, ZNF121, ZNF132, ZNF134, ZNF135, ZNF136, ZNF138, ZNF14, ZNF140, ZNF141, ZNF142, ZNF143, ZNF143-AS1, ZNF148, ZNF155, ZNF16, ZNF160, ZNF165, ZNF169, ZNF174,
ZNF175, ZNF18, ZNF180, ZNF181, ZNF182, ZNF184, ZNF185, ZNF189, ZNF19, ZNF195, ZNF20, ZNF200, ZNF202, ZNF205, ZNF207, ZNF211, ZNF212, ZNF213, ZNF213-AS1, ZNF214, ZNF215, ZNF217, ZNF219, ZNF22-AS1, ZNF221,
ZNF223, ZNF224, ZNF225, ZNF225-AS1, ZNF226, ZNF227, ZNF229, ZNF23, ZNF230, ZNF230-DT, ZNF232, ZNF233, ZNF234, ZNF236, ZNF236-DT, ZNF24, ZNF248, ZNF25, ZNF25-DT, ZNF250, ZNF251, ZNF252P, ZNF252P-AS1, ZNF253, ZNF256,
ZNF26, ZNF264, ZNF266, ZNF267, ZNF268, ZNF271P, ZNF273, ZNF274, ZNF276, ZNF277, ZNF280B, ZNF280C, ZNF280D, ZNF281, ZNF282, ZNF283, ZNF284, ZNF285, ZNF286A, ZNF286B, ZNF287, ZNF292, ZNF295-AS1, ZNF3, ZNF30,
ZNF302, ZNF317, ZNF318, ZNF319, ZNF320, ZNF321P, ZNF322, ZNF324B, ZNF326, ZNF329, ZNF331, ZNF333, ZNF334, ZNF335, ZNF337, ZNF337-AS1, ZNF33A, ZNF33B, ZNF34, ZNF341-AS1, ZNF343, ZNF345, ZNF346, ZNF35, ZNF350,
ZNF354A, ZNF354B, ZNF358, ZNF362, ZNF365, ZNF367, ZNF37A, ZNF37BP, ZNF383, ZNF384, ZNF385A, ZNF385B, ZNF385C, ZNF385D, ZNF391, ZNF394, ZNF395, ZNF396, ZNF397, ZNF398, ZNF407, ZNF407-AS1, ZNF408, ZNF41, ZNF410,
ZNF414, ZNF417, ZNF418, ZNF419, ZNF420, ZNF423, ZNF425, ZNF426, ZNF426-DT, ZNF428, ZNF430, ZNF432, ZNF433, ZNF433-AS1, ZNF436, ZNF436-AS1, ZNF438, ZNF44, ZNF443, ZNF444, ZNF445, ZNF446, ZNF449, ZNF45, ZNF451,
ZNF454, ZNF460, ZNF460-AS1, ZNF461, ZNF462, ZNF467, ZNF471, ZNF473, ZNF473-AS1, ZNF48, ZNF484, ZNF485, ZNF487, ZNF488, ZNF490, ZNF491, ZNF496, ZNF497, ZNF500, ZNF501, ZNF503, ZNF503-AS2, ZNF506, ZNF507, ZNF511,
ZNF511-PRAP1, ZNF512, ZNF512B, ZNF513, ZNF514, ZNF516, ZNF516-AS1, ZNF516-DT, ZNF517, ZNF518A, ZNF518B, ZNF519, ZNF521, ZNF524, ZNF526, ZNF527, ZNF528, ZNF528-AS1, ZNF529, ZNF529-AS1, ZNF532, ZNF540, ZNF542P, ZNF543, ZNF544,
ZNF546, ZNF547, ZNF548, ZNF552, ZNF554, ZNF555, ZNF557, ZNF558, ZNF559, ZNF559-ZNF177, ZNF560, ZNF562, ZNF563, ZNF564, ZNF566, ZNF566-AS1, ZNF567, ZNF568, ZNF569, ZNF56P, ZNF57, ZNF570, ZNF571, ZNF572, ZNF573,
ZNF574, ZNF575, ZNF576, ZNF577, ZNF579, ZNF580, ZNF581, ZNF583, ZNF584, ZNF585A, ZNF585B, ZNF586, ZNF587B, ZNF589, ZNF592, ZNF593, ZNF593OS, ZNF594, ZNF594-DT, ZNF595, ZNF598, ZNF600, ZNF605, ZNF606, ZNF606-AS1,
ZNF607, ZNF608, ZNF611, ZNF616, ZNF618, ZNF620, ZNF621, ZNF622, ZNF623, ZNF624, ZNF625, ZNF627, ZNF628, ZNF629, ZNF638, ZNF639, ZNF641, ZNF644, ZNF646, ZNF649-AS1, ZNF652, ZNF652-AS1, ZNF653, ZNF654, ZNF655,
ZNF660, ZNF664, ZNF667, ZNF667-AS1, ZNF668, ZNF669, ZNF670, ZNF670-ZNF695, ZNF671, ZNF672, ZNF674, ZNF674-AS1, ZNF675, ZNF677, ZNF682, ZNF683, ZNF687-AS1, ZNF689, ZNF691-DT, ZNF692, ZNF692-DT, ZNF695, ZNF696, ZNF697, ZNF7,
ZNF70, ZNF700, ZNF701, ZNF703, ZNF704, ZNF706, ZNF708, ZNF709, ZNF71, ZNF710, ZNF711, ZNF717, ZNF721, ZNF724, ZNF732, ZNF736, ZNF74, ZNF740, ZNF746, ZNF749, ZNF750, ZNF75A, ZNF75D, ZNF76, ZNF761,
ZNF763, ZNF764, ZNF765, ZNF766, ZNF767P, ZNF768, ZNF77, ZNF770, ZNF771, ZNF772, ZNF774, ZNF775, ZNF775-AS1, ZNF778, ZNF778-DT, ZNF780A, ZNF781, ZNF782, ZNF783, ZNF784, ZNF785, ZNF786, ZNF787, ZNF79, ZNF790,
ZNF790-AS1, ZNF791, ZNF792, ZNF793, ZNF793-AS1, ZNF799, ZNF8, ZNF8-DT, ZNF8-ERVK3-1, ZNF805, ZNF808, ZNF81, ZNF816, ZNF816-ZNF321P, ZNF821, ZNF823, ZNF827, ZNF829, ZNF83, ZNF830, ZNF833P, ZNF835, ZNF839, ZNF84, ZNF84-DT,
ZNF841, ZNF843, ZNF844, ZNF852, ZNF853, ZNF860, ZNF862, ZNF865, ZNF875, ZNF876P, ZNF878, ZNF879, ZNF888, ZNF892, ZNFX1, ZNG1E, ZNHIT1, ZNHIT2, ZNHIT3, ZNHIT6, ZNRD2, ZNRF1, ZNRF2, ZNRF3, ZNRF3-AS1,
ZP1, ZPLD1, ZPLD2P, ZRANB2, ZRANB2-DT, ZRANB3, ZSCAN1, ZSCAN10, ZSCAN12, ZSCAN16-AS1, ZSCAN2, ZSCAN20, ZSCAN21, ZSCAN25, ZSCAN26, ZSCAN29, ZSCAN30, ZSCAN31, ZSCAN32, ZSCAN5A, ZSCAN5A-AS1, ZSCAN9, ZSWIM1, ZSWIM3, ZSWIM4,
ZSWIM6, ZSWIM7, ZSWIM8, ZSWIM9, ZW10, ZWILCH, ZXDC, ZYG11A, ZYX, ZZEF1, ZZZ3
